# Growth Mental Deficiency Syndrome of Myhre

Organism: Rattus norvegicus
Source: Rat Genome Database disease ontology annotations
Evidence codes: ISO sequence orthology

Genes annotated directly (2):
- Smad4 (SMAD family member 4): ISO from OMIM; ISO from ClinVar PMID:10398437; ISO from ClinVar PMID:10764709; 2 more
- Ltbp3 (latent transforming growth factor beta binding protein 3): ISO from ClinVar PMID:25741868

Identifier: DOID:9000838
Synonyms: LAPS; LAPS Syndrome; Laryngotracheal Stenosis, Arthropathy, Prognathism, and Short Stature; Myhre syndrome; MYHRS
Parent terms: is a intellectual disability; is a cryptorchidism; is a Facies; is a Congenital Hand Deformities; is a Growth Disorders
